microRNA family: miR-14-3p
Species: Drosophila melanogaster
Database: TargetScan Fly 7.2
Method: predicted from conserved seed matches in 3' UTRs; 8mer sites are usually the strongest, then 7mer-m8 and 7mer-A1

Predicted targets whose best site is 7mer-a1 (85):
ago, alpha-Man-IIb, bib, Blimp-1, bnb, Cad86C, CCAP-R, Cdk12, CG10096, CG10097, CG11961, CG12826, CG12912, CG13012, CG13607, CG14052, CG14424, CG15127, CG16779, CG17163, CG17271, CG3108, CG31176, CG31869, CG32809,
CG3285, CG42541, CG43187, CG46321, CG46385, CycD, cyr, Dh44-R1, DnaJ-1, Dop1R1, Dora, Drep1, Eaat2, Epp, Fhos, fok, ftz, fz2, Gbs-76A, GEFmeso, Gp93, GramD1B, H, hbs, hbt,
Hr3, Hsc70-3, Imp, Indy, jim, kel, Mkrn1, mub, Obp50b, oys, para, pcm, pcx, Pde6, Pgant2, Pgant35A, pre-mod(mdg4)-T, pre-mod(mdg4)-Z, psq, Ptp61F, Rab23, Rcd2, salm, Sap30, Sema1b,
Sema5c, shep, smg, stan, Su(Tpl), Tango10, Toll-6, TwdlH, vn, wake

Predicted targets whose best site is 7mer-m8 (81):
Acph-1, AspRS, Axn, CaBP1, CadN, Cam, Cbl, CG10804, CG11367, CG11882, CG12054, CG12880, CG12942, CG13055, CG13698, CG14017, CG14634, CG14949, CG15312, CG15387, CG1607, CG16953, CG17167, CG2608, CG31431,
CG32152, CG32815, CG42307, CG43759, CG45071, CG45075, CG46244, CG46311, CG5151, CG6650, Clk, cnir, cnn, Cp110, Cpr49Ah, ct, dachs, Fur1, fz, gce, gdl, gdl-ORF39, gsb, Hrb87F, Klp3A,
Kr-h1, Lar, lbk, luna, Notum, odd, pan, park, PNUTS, Ptp99A, pxb, rdgB, Scgdelta, Sh, shd, side-III, Sik3, SK, spin, sr, sty, sug, Sulf1, Swt1, Sxl,
Tip60, Tpst, Trf2, TwdlR, ValRS-m, yata

Predicted targets whose best site is 8mer (87):
- Arc1 (Activity-regulated cytoskeleton associated protein 1)
- babo (baboon)
- bip1 (bip1)
- bol (boule)
- cdi (center divider)
- CG10344 (uncharacterized protein)
- CG11030 (uncharacterized protein)
- CG12502 (uncharacterized protein)
- CG12531 (uncharacterized protein)
- CG14118 (uncharacterized protein)
- CG14657 (uncharacterized protein)
- CG15465 (uncharacterized protein)
- CG15673 (uncharacterized protein)
- CG17738 (uncharacterized protein)
- CG18265 (uncharacterized protein)
- CG2225 (uncharacterized protein)
- CG2247 (uncharacterized protein)
- CG30177 (uncharacterized protein)
- CG30271 (uncharacterized protein)
- CG30460 (uncharacterized protein)
- CG31055 (uncharacterized protein)
- CG33947 (uncharacterized protein)
- CG34126 (uncharacterized protein)
- CG3655 (uncharacterized protein)
- CG43739 (uncharacterized protein)
- CG46315 (uncharacterized protein)
- CG4911 (uncharacterized protein)
- CG5746 (uncharacterized protein)
- CG7333 (uncharacterized protein)
- CG8079 (uncharacterized protein)
- CG9945 (uncharacterized protein)
- comm (commissureless)
- Con (Connectin)
- Cph (Chronophage)
- Dscam1 (Down syndrome cell adhesion molecule 1)
- elav (embryonic lethal abnormal vision)
- ETHR (ETHR)
- Fili (Fish-lips)
- Frl (Formin-like)
- fy (fuzzy)
- fzr (fizzy-related)
- Gbs-70E (Glycogen binding subunit 70E)
- heca (headcase)
- Hr78 (Hormone-receptor-like in 78)
- hry (hairy)
- Hs3st-A (Heparan sulfate 3-O sulfotransferase-A)
- InR (Insulin-like receptor)
- IP3K1 (Inositol 1,4,5-triphosphate kinase 1)
- IP3K2 (Inositol 1,4,5-triphosphate kinase 2)
- klu (klumpfuss)
- LpR1 (Lipophorin receptor 1)
- Magi (magi)
- Mbs (Myosin binding subunit)
- NaCP60E (Na channel protein 60E)
- nebu (nebulosa)
- nkd (naked cuticle)
- Nlg3 (Neuroligin 3)
- nmo (nemo)
- pre-lola-G (pre-lola-G)
- ptc (patched)
- RalGPS (Ral GEF with PH domain and SH3 binding motif)
- Rbp6 (RNA-binding protein 6)
- reb (rebuf)
- rho (rhomboid)
- RhoGAP100F (Rho GTPase activating protein at 100F)
- rib (ribbon)
- rn (rotund)
- robo2 (roundabout 2)
- rst (roughest)
- rux (roughex)
- RYBP (Ring and YY1 Binding Protein)
- Sema1a (Semaphorin 1a)
- Sema2b (Semaphorin 2b)
- sinu (sinuous)
- ssp6 (short spindle 6)
- svr (silver)
- tinc (tincar)
- Tnpo (Transportin)
- Trim9 (Tripartite motif containing 9)
- tun (tungus)
- tutl (turtle)
- Ugt316A1 (UDP-glycosyltransferase family 316 member A1)
- wech (wech)
- wg (wingless)
- X11L (X11L)
- Ythdc1 (YTH domain containing 1)
- Ythdf (YTH N6-methyladenosine RNA binding protein)
